Epithelial cell, Molar
Homo sapiens, CellMarker 2.0

Cell Ontology: CL:0000066
Papers: Autocrine regulation of mesenchymal progenitor cell fates orchestrates tooth eruption. Proceedings of the National Academy of Sciences of the United States of America 2019 (PMID 30509999)
Tissue: Molar
Condition: normal

Marker genes (3):
- CDH1 (cadherin 1): experiment (PMID 30509999)
- KRT14 (keratin 14): experiment (PMID 30509999)
- KRT5 (keratin 5): experiment (PMID 30509999)
